Organism: Mus musculus
Source: miEAA, MNDR mature

microRNAs (283):
mmu-let-7a-1-3p, mmu-let-7b-3p, mmu-let-7b-5p, mmu-let-7c-2-3p, mmu-let-7c-5p, mmu-let-7d-3p, mmu-let-7d-5p, mmu-let-7e-3p, mmu-let-7e-5p, mmu-let-7f-1-3p, mmu-let-7i-5p, mmu-miR-101b-3p, mmu-miR-106b-3p, mmu-miR-106b-5p, mmu-miR-1187, mmu-miR-1188-5p, mmu-miR-1190, mmu-miR-1195, mmu-miR-1198-5p, mmu-miR-1199-5p, mmu-miR-122-5p, mmu-miR-1224-5p, mmu-miR-124-3p, mmu-miR-124-5p, mmu-miR-125a-3p,
mmu-miR-125a-5p, mmu-miR-125b-1-3p, mmu-miR-127-3p, mmu-miR-127-5p, mmu-miR-133a-3p, mmu-miR-133b-3p, mmu-miR-134-5p, mmu-miR-135a-1-3p, mmu-miR-136-3p, mmu-miR-138-1-3p, mmu-miR-138-5p, mmu-miR-139-3p, mmu-miR-139-5p, mmu-miR-141-3p, mmu-miR-143-3p, mmu-miR-145a-3p, mmu-miR-145a-5p, mmu-miR-146b-3p, mmu-miR-148a-3p, mmu-miR-149-3p, mmu-miR-150-5p, mmu-miR-151-3p, mmu-miR-153-3p, mmu-miR-154-3p, mmu-miR-155-5p,
mmu-miR-16-1-3p, mmu-miR-16-5p, mmu-miR-181a-5p, mmu-miR-181b-5p, mmu-miR-181c-3p, mmu-miR-181c-5p, mmu-miR-181d-3p, mmu-miR-181d-5p, mmu-miR-182-5p, mmu-miR-183-5p, mmu-miR-185-5p, mmu-miR-187-3p, mmu-miR-1892, mmu-miR-1893, mmu-miR-1894-3p, mmu-miR-1895, mmu-miR-1896, mmu-miR-1897-3p, mmu-miR-1897-5p, mmu-miR-18a-5p, mmu-miR-1901, mmu-miR-193b-3p, mmu-miR-1946a, mmu-miR-1946b, mmu-miR-1956,
mmu-miR-1966-5p, mmu-miR-196a-2-3p, mmu-miR-1982-5p, mmu-miR-19a-3p, mmu-miR-19a-5p, mmu-miR-19b-3p, mmu-miR-200a-3p, mmu-miR-200a-5p, mmu-miR-200b-3p, mmu-miR-200b-5p, mmu-miR-200c-3p, mmu-miR-200c-5p, mmu-miR-202-3p, mmu-miR-203-3p, mmu-miR-204-5p, mmu-miR-206-3p, mmu-miR-207, mmu-miR-208a-5p, mmu-miR-2137, mmu-miR-218-2-3p, mmu-miR-21a-5p, mmu-miR-22-3p, mmu-miR-22-5p, mmu-miR-221-3p, mmu-miR-222-3p,
mmu-miR-223-3p, mmu-miR-23a-3p, mmu-miR-24-1-5p, mmu-miR-24-2-5p, mmu-miR-26a-5p, mmu-miR-26b-5p, mmu-miR-27a-5p, mmu-miR-2861, mmu-miR-28a-5p, mmu-miR-291a-5p, mmu-miR-296-5p, mmu-miR-297a-3p, mmu-miR-297a-5p, mmu-miR-297c-3p, mmu-miR-29b-1-5p, mmu-miR-29b-3p, mmu-miR-3067-3p, mmu-miR-3068-3p, mmu-miR-3077-5p, mmu-miR-30a-3p, mmu-miR-30a-5p, mmu-miR-30b-3p, mmu-miR-30c-2-3p, mmu-miR-30c-5p, mmu-miR-30d-5p,
mmu-miR-31-5p, mmu-miR-320-3p, mmu-miR-322-5p, mmu-miR-323-3p, mmu-miR-323-5p, mmu-miR-324-5p, mmu-miR-326-3p, mmu-miR-327, mmu-miR-328-3p, mmu-miR-328-5p, mmu-miR-33-3p, mmu-miR-33-5p, mmu-miR-330-3p, mmu-miR-330-5p, mmu-miR-331-3p, mmu-miR-331-5p, mmu-miR-337-3p, mmu-miR-339-5p, mmu-miR-342-3p, mmu-miR-344-3p, mmu-miR-345-3p, mmu-miR-345-5p, mmu-miR-346-5p, mmu-miR-3470b, mmu-miR-3472,
mmu-miR-3473a, mmu-miR-3473b, mmu-miR-34b-3p, mmu-miR-34c-3p, mmu-miR-34c-5p, mmu-miR-351-5p, mmu-miR-361-5p, mmu-miR-369-3p, mmu-miR-369-5p, mmu-miR-370-3p, mmu-miR-374b-5p, mmu-miR-375-3p, mmu-miR-376a-3p, mmu-miR-376c-3p, mmu-miR-376c-5p, mmu-miR-377-3p, mmu-miR-378a-3p, mmu-miR-379-5p, mmu-miR-383-5p, mmu-miR-384-5p, mmu-miR-3960, mmu-miR-410-3p, mmu-miR-421-3p, mmu-miR-423-3p, mmu-miR-423-5p,
mmu-miR-425-5p, mmu-miR-429-3p, mmu-miR-431-3p, mmu-miR-433-3p, mmu-miR-433-5p, mmu-miR-434-5p, mmu-miR-448-3p, mmu-miR-450a-2-3p, mmu-miR-450b-3p, mmu-miR-451a, mmu-miR-453, mmu-miR-455-3p, mmu-miR-466c-5p, mmu-miR-466f, mmu-miR-466f-3p, mmu-miR-466f-5p, mmu-miR-466g, mmu-miR-466h-5p, mmu-miR-466j, mmu-miR-467b-3p, mmu-miR-467e-5p, mmu-miR-468-3p, mmu-miR-470-3p, mmu-miR-483-3p, mmu-miR-487b-3p,
mmu-miR-488-5p, mmu-miR-493-3p, mmu-miR-496a-3p, mmu-miR-509-3p, mmu-miR-509-5p, mmu-miR-5107-5p, mmu-miR-5113, mmu-miR-5121, mmu-miR-5126, mmu-miR-5128, mmu-miR-5130, mmu-miR-532-3p, mmu-miR-539-3p, mmu-miR-539-5p, mmu-miR-541-5p, mmu-miR-543-3p, mmu-miR-546, mmu-miR-574-5p, mmu-miR-582-3p, mmu-miR-582-5p, mmu-miR-592-5p, mmu-miR-598-3p, mmu-miR-615-3p, mmu-miR-615-5p, mmu-miR-652-3p,
mmu-miR-665-3p, mmu-miR-666-3p, mmu-miR-667-3p, mmu-miR-668-3p, mmu-miR-669b-5p, mmu-miR-669c-5p, mmu-miR-669d-5p, mmu-miR-669e-5p, mmu-miR-669g, mmu-miR-674-5p, mmu-miR-675-3p, mmu-miR-677-5p, mmu-miR-678, mmu-miR-679-5p, mmu-miR-681, mmu-miR-682, mmu-miR-683, mmu-miR-684, mmu-miR-686, mmu-miR-690, mmu-miR-691, mmu-miR-695, mmu-miR-697, mmu-miR-702-3p, mmu-miR-705,
mmu-miR-708-3p, mmu-miR-708-5p, mmu-miR-709, mmu-miR-711, mmu-miR-712-3p, mmu-miR-714, mmu-miR-721, mmu-miR-741-3p, mmu-miR-742-3p, mmu-miR-743b-3p, mmu-miR-743b-5p, mmu-miR-744-3p, mmu-miR-744-5p, mmu-miR-760-3p, mmu-miR-762, mmu-miR-764-5p, mmu-miR-770-5p, mmu-miR-7b-5p, mmu-miR-872-5p, mmu-miR-875-3p, mmu-miR-877-3p, mmu-miR-883a-3p, mmu-miR-883b-3p, mmu-miR-883b-5p, mmu-miR-9-5p,
mmu-miR-92a-2-5p, mmu-miR-92a-3p, mmu-miR-92b-3p, mmu-miR-93-3p, mmu-miR-93-5p, mmu-miR-96-5p, mmu-miR-98-5p, mmu-miR-99b-5p

microRNA set: middle cerebral artery infarction
